# denticle row 1

Organism: Drosophila melanogaster
Source: Alliance of Genome Resources curated wild-type expression

Anterior-most row of denticles in the ventral denticle belt.

Genes expressed here (1):
- shot (short stop): (embryonic stage 15, immunohistochemistry) PMID:20332154

Identifier: FBbt:00005202
Parent terms: is a denticle row
